GO term: mesenchymal cell migration
Species: Mus musculus
Database: Gene Ontology annotations
Description: The orderly movement of a mesenchymal cell from one site to another, often during the development of a multicellular organism.
Identifier: GO:0090497
Parent terms: is a ameboidal-type cell migration
Child terms with annotated genes: neural crest cell migration (45)
Aspect: biological process
Evidence codes: IMP mutant phenotype

Genes annotated directly (2):
- Tpbg (trophoblast glycoprotein): acts upstream of or within, IMP (occurs in mesenchymal cell) PMID:17507657
- Cdh2 (cadherin 2): acts upstream of or within, IMP (occurs in mesenchymal cell) PMID:17507657

Further genes annotated to more specific terms (45):
Gbx2, Ednrb, Nrp2, Shh, Coro1c, Fgf15, Hif1a, Htr2b, Sox10, Sox8, Tbx1, Folr1, Hand2, Lama5, Twist1, Kitl, Radil, Ankrd11, Edn1, Fn1, Sema3f, Sema3d, Sema3a, Gdnf, Phactr4,
Pitx2, Ednra, Pax6, Nrtn, Edn3, Ret, Cdc42, Cfl1, Acvr1, Phox2b, Efnb1, Ovol2, Pax3, Zeb2, Isl1, Smo, Gfap, Erbb4, Nrp1, Sema3c
